protein polyubiquitination
Homo sapiens, miEAA, miRPathDB GO Biological process mature

microRNAs (10):
- hsa-miR-877-5p
- hsa-miR-5692a
- hsa-miR-93-5p
- hsa-miR-186-5p
- hsa-miR-493-3p
- hsa-miR-17-5p
- hsa-miR-100-5p
- hsa-miR-324-5p
- hsa-miR-21-5p
- hsa-miR-16-5p
